# negative regulation of CD4-positive, alpha-beta T cell differentiation

Organism: Mus musculus
Source: Gene Ontology annotations
Aspect: biological process
Evidence codes: IDA direct assay; IEA electronic annotation; IMP mutant phenotype; ISO sequence orthology

Any process that stops, prevents, or reduces the frequency, rate, or extent of CD4-positive, alpha-beta T cell differentiation.

Genes annotated directly (4):
- Cbfb (core binding factor beta): involved in, IMP PMID:18258917
- Runx1 (runt related transcription factor 1): involved in, IDA PMID:18258917
- Runx3 (runt related transcription factor 3): involved in, IMP PMID:18258917
- Hmgb1 (high mobility group box 1): involved in, IEA; ISO

Further genes annotated to more specific terms (25):
- Il4 (interleukin 4)
- Cd69 (CD69 antigen)
- Hlx (H2.0-like homeobox)
- Zbtb7b (zinc finger and BTB domain containing 7B)
- Il2 (interleukin 2)
- Smad7 (SMAD family member 7)
- Lgals1 (lectin, galactose binding, soluble 1)
- Tnfsf18 (tumor necrosis factor (ligand) superfamily, member 18)
- Zfp35 (zinc finger protein 35)
- Jak3 (Janus kinase 3)
- Socs5 (suppressor of cytokine signaling 5)
- Stat5a (signal transducer and activator of transcription 5A)
- Rc3h1 (RING CCCH (C3H) domains 1)
- Anxa1 (annexin A1)
- Bcl6 (B cell leukemia/lymphoma 6)
- Pf4 (platelet factor 4)
- Foxp3 (forkhead box P3)
- Loxl3 (lysyl oxidase-like 3)
- Irf1 (interferon regulatory factor 1)
- Rc3h2 (ring finger and CCCH-type zinc finger domains 2)
- Zc3h12a (zinc finger CCCH type containing 12A)
- Tnfsf4 (tumor necrosis factor (ligand) superfamily, member 4)
- Tbx21 (T-box 21)
- Ascl2 (achaete-scute family bHLH transcription factor 2)
- Il4ra (interleukin 4 receptor, alpha)

Identifier: GO:0043371
Synonyms: down regulation of CD4-positive, alpha beta T cell differentiation; down-regulation of CD4-positive, alpha beta T cell differentiation; downregulation of CD4-positive, alpha beta T cell differentiation; negative regulation of CD4-positive T-cell differentiation; negative regulation of CD4-positive T-lymphocyte differentiation; negative regulation of CD4-positive, alpha beta T lymphocyte differentiation
Parent terms: is a regulation of CD4-positive, alpha-beta T cell differentiation; is a negative regulation of alpha-beta T cell differentiation; is a negative regulation of CD4-positive, alpha-beta T cell activation
Regulates: negatively regulates CD4-positive, alpha-beta T cell differentiation
Child terms with annotated genes: negative regulation of T-helper cell differentiation (25)
